# leukocyte adhesion deficiency 3

Organism: Mus musculus
Source: Rat Genome Database disease ontology annotations
Evidence codes: IAGP association of genotype and phenotype; ISO sequence orthology

A leukocyte adhesion deficiency that is characterized by a defect in beta integrins 1, 2, and 3; which impairs the integrin activation cascade and has material basis in mutation in FERMT3 gene on chromosome 11q12.

Genes annotated directly (3):
- Itgb2 (integrin beta 2): ISO from ClinVar PMID:25741868
- Rasgrp2 (RAS, guanyl releasing protein 2): IAGP from MouseDO
- Fermt3 (fermitin family member 3): IAGP from MouseDO; ISO from CTD; ISO from OMIM; 2 more

Identifier: DOID:0110912
Synonyms: IADD; integrin activation deficiency disease; LAD1V; LAD1 variant; LAD3; leukocyte adhesion deficiency 1 variant
Parent terms: is a leukocyte adhesion deficiency
